Organism: Homo sapiens
Source: miEAA, miRTarBase mature

microRNAs (2):
hsa-miR-140-5p, hsa-miR-181a-5p

microRNA set: ALDH1A1
